Organism: Homo sapiens
Source: Gene Ontology annotations
Aspect: biological process
Evidence codes: IBA biological aspect of ancestor; IEA electronic annotation; ISS sequence or structural similarity

Genes annotated directly (2):
- CCL20 (C-C motif chemokine ligand 20): involved in, ISS; IEA
- CCR6 (C-C motif chemokine receptor 6): involved in, ISS; IBA; IEA

GO term: thymocyte migration
The movement of a thymocyte through distinct intrathymic niches (e.g. medulla, cortex), where it receives a unique set of developmental cues required for T-cell development.
Identifier: GO:0072679
Synonyms: thymic lymphocyte migration
Parent terms: is a T cell migration
